Organism: Homo sapiens
Source: Enrichr library MAGMA Drugs and Diseases
Set type: genes mapped to variants associated with a trait
Resource: https://github.com/nybell/drugsets/tree/main/DATA/GENESETS

Genes (13):
ABCC9 CALCA CYP1A2 CYP2C19 CYP2C9 CYP2D6 CYP3A4 KCNJ1 KCNJ10 KCNJ11 KCNJ8 PTGS1 SULT1A1

Set: Minoxidil
